RAX2 (retina and anterior neural fold homeobox 2)
Homo sapiens, ChEA3 tissue library, urinary

Content: genes co-expressed with the factor in samples of this tissue

Co-expressed genes (300):
DRC8, RP11-34P1.1, IZUMO1, PSMD10P2, RILPL1, SPATA31C1, PCBD2, HEMK1, AMD1P4, PLA2G2C, DUSP28, NOTO, SMAD2, ART3, ZNF557, RP11-1016B18.1, CHST12, AC010287.1, NRDE2, TCEANC, RP11-820K3.3, AGO3, FCAR, ZNF766, SCAND2P,
AP5S1, RP11-648O15.1, C3orf62, ZNF7, BCAS4, SPATA21, RP11-347J14.4, TVP23C, RP11-229P13.2, VENTXP4, STMND1, ASB18, ZBTB25, LY6G5B, AC092933.4, PMCHL1, TRAPPC2, RP11-333E13.4, GABPB2, PRAM1, AP006285.1, AP006285.2, ZNF789, PRR27, PSPN,
RP11-503N18.5, ZBTB8A, LRCH3, FAM227A, METTL6, RP5-859M6.1, LAT2, ZNF136, SPRYD4, TERB2, NUP210L, MTPAP, TMEM67, ZNF445, TYW5, HINFP, GTF2IRD2, RP11-44F14.1, RP11-597G23.1, ADGRD2, TRMT10B, TM2D1, GFI1B, TMC1, GMEB1,
UQCRHL, LRIG2, RPL21P135, YWHAQP5, RP11-483G21.3, FBXL20, MPV17L, AC005176.2, RP1-296G17.3, CA5A, THAP6, NOL9, RP11-551L14.4, MTCO3P21, RPL30P11, PLCXD1, DZANK1, PUS10, TSLIG1, SLC35E3, TAS2R3, EMC3-AS1, A1BG, TSPAN10, MAP3K19,
AC009967.3, MTCO1P15, PDILT, CCDC38, NPAP1P3, ORAI2, ING5, CENATAC, HMGB1P39, HSH2D, RP3-499B10.3, ZNF382, C2orf80, HMGB3P21, RPP14, TRIM73, ARHGAP42P4, IL40, COX6B2, RBM23, PCSK7, KCNJ14, LETM2, BTBD18, TMEM192,
CA6, FTLP10, AC016712.1, DDX50P1, HCAR1, CCL16, OPA3, ZNF431, AC111200.2, DNAJC5B, ETF1P2, APOF, RPS20P22, C9orf85, OPRD1, BTBD10P2, GRM6, AL360294.1, KCNK6, ZNF70, GPN2, SANBR, XXBAC-BCX105G6.12, RP11-791G16.2, AC108925.1,
NBR2, ASZ1, MORN3, FBXO48, ZNF713, P2RX5-TAX1BP3, SPACA7, EIF3EP2, ST3GAL2, RP13-198D9.4, ZNF599, GRK7, MDM4, AC010412.1, AC022405.1, TOR1AIP2, FAM177A1, AL353898.1, TSLIG3C, MITD1, TNFRSF9, STKLD1, RSPH3, RP11-270M14.1, ZNF891,
LINC02210, RSPH10B2, ZBTB8B, PSMG4, RP11-231P20.2, SLC5A5, RP11-44D5.1, AC105339.1, CTD-2026D20.3, CABP4, AC006509.7, IRGQ, GCNA, RP11-449H3.1, C1orf167, CSF2RA, RP11-286N22.8, IDO2, TAF8, YIPF4, KLK10, RPS6KA5, FUT2BP, BNIPL, RBM28,
TLCD2, TAS2R4, AC109486.1, RAD51D, ABCB9, MED28, HEATR9, ZNF829, MYL10, ANKLE2, GP6, DAPK2, RP11-687F6.4, AC110926.4, COX18, AACS, ATP6V0CP1, SLC60A2, METTL21A, FLJ42102, LY6G5C, ZNF383, EXOSC6, IAPP, DCAF4L1,
IARS2P1, AKR1D1, FUT2, HSCB, PBOV1, MPIG6B, HAMP, RP11-444E17.6, CTD-2206N4.4, MILR1, C5AR2, KLB, NT5DC3, RP11-1348G14.1, IL12RB1, C17orf75, EPB41L4A, ARPIN, ZNF674, ZNF419, RP11-266I3.1, TCEANC2, ZNF483, CATSPER2, PANO1,
WDR97, WDR31, AC073551.1, AC004813.1, GATD1, AP1M1, RP5-961K14.2, ZNF619, SPIRE2, RPL7AP65, SH2D3A, CERS5, RP11-606M12.1, SEC22A, MYCBPAP, MTND4P30, POLR2J3, SLC33A1, TLCD3B, PDE12, CEACAM8, ELMOD3, HIF1AN, SSTR2, PLA2G4C,
CTD-2245F17.3, PCDH11X, KRT8P29, IGHVII-20-3, SLFNL1, MTO1, RP11-226E21.4, SLC25A16, ZNF101, C3orf70, CYB561A3, SMG1P7, PCDHA10, ANKDD1A, VTI1A, FCRL2, SAR1B, WDR73, ZNF814, PRXL2C, ZDHHC24, METTL2B, NCMAP, NSRP1, USHBP1
